Organism: Candida tropicalis MYA-3404
Source: Gene Ontology annotations
Aspect: biological process
Evidence codes: IEA electronic annotation

Genes annotated directly: acts upstream of or within, IEA (6):
BIG1 KRE1 KRE5 KRE6 KRE9 UGP1

GO term: (1->6)-beta-D-glucan biosynthetic process
The chemical reactions and pathways resulting in the formation of (1->6)-beta-D-glucans.
Identifier: GO:0006078
Synonyms: 1,6-beta-glucan anabolism; 1,6-beta-glucan biosynthesis; 1,6-beta-glucan biosynthetic process; 1,6-beta-glucan formation; 1,6-beta-glucan synthesis; beta-1,6 glucan anabolism
Parent terms: is a (1->6)-beta-D-glucan metabolic process; is a beta-glucan biosynthetic process
